GO term: thymine catabolic process
Species: Escherichia coli K-12
Database: Gene Ontology annotations
Description: The chemical reactions and pathways resulting in the breakdown of thymine, 5-methyluracil, one of the two major pyrimidine bases present (as thymidine) in DNA but not found in RNA other than (as ribothymidine) in transfer RNA, where it is a minor base.
Identifier: GO:0006210
Synonyms: thymine breakdown; thymine catabolism; thymine degradation
Parent terms: is a pyrimidine nucleobase catabolic process; is a thymine metabolic process
Aspect: biological process
Evidence codes: IDA direct assay

Genes annotated directly (3):
- preA (dihydropyrimidine dehydrogenase (NAD(+)) subunit PreA): involved in, IDA PMID:21169495
- preT (dihydropyrimidine dehydrogenase (NAD(+)) subunit PreT): involved in, IDA PMID:21169495
- rutA (pyrimidine monooxygenase RutA): involved in, IDA PMID:20400551

Complexes and other annotated entities (1):
- NAD-dependent dihydropyrimidine dehydrogenase complex: involved in, IDA PMID:21169495
